Organism: Homo sapiens
Source: Harmonizome dataset Klijn et al., Nat. Biotechnol., 2015 Cell Line Gene Expression Profiles
Set type: cell line
Association: gene-cell line associations by differential expression of gene across cell lines
Measurement: gene expression by RNA-seq

High expression (1640):
CD79A, FKBP2, TAPBPL, TMEM143, SNTA1, PRKD2, SYVN1, ATP6V0A1, SNORD31, ZC3H4, CXXC1, ATP13A1, MYCBP2, MANF, LOC100289511, SNX22, TMED10, TMEM208, LMAN2, PPP3CC, ADCY10P1, GM2A, SSR4, RPS15, SRSF5,
PPIB, TUBGCP6, DDX28, FKBP11, ATRIP, LRRK1, CHAMP1, SNORD22, LOC100505564, TPP2, NSUN5P2, LOC646214, ZNRD2-DT, INTS5, CARMIL2, CHST12, NSUN5P1, RASA4CP, FBXL8, ARGLU1, ZC3H12B, LDLRAP1, SPCS2, SNORD29, USP2,
B3GAT3, C1QTNF9B, POTEF, OGT, TXNDC11, ERP29, GUSB, SNRNP70, PTPRCAP, ARHGEF1, UBE2J1, SEMA4A, MIR17HG, TMEM161A, RPLP1, FCHSD2, RALGPS2, SNORA70, MIR3652, FHOD1, DEXI, ADPGK-AS1, FNDC3A, LENG8, ZNF275,
ICAM3, STARD5, ANKDD1A, FOXN3, DERL3, ALDH16A1, CORO7-PAM16, RABEP2, FCMR, ZBTB38, HAUS5, ZNF821, BMI1, SNORD88B, ARHGEF18, SGF29, CCDC39, LIPE, LOC283788, FBXO33, CORO7, TDP1, H2BC7, FAABTP, ZSCAN32,
ABHD14A, SDF2L1, TXNDC5, SIDT1, TMEM243, COPE, GEMIN2P2, STIM1, MBD1, STX5, LOC100270804, KIAA1328, ABHD3, MGAT2, LINC00339, C16orf95, PRR5, CYBC1, PROZ, EIF3C, LOC644656, ZNF276, SLC7A5P1, HSF4, PCF11,
RHOBTB2, TNFAIP8, BCL2L11, ZNF589, HDAC5, TTC41P, CCDC61, MPND, NUDT8, ZNF200, CTU1, CENPT, TUT1, PAK1, KNL1, SLC25A42, DNAJC4, ANKRD6, SREBF2, DICER1, LIMD1, OAS2, HCLS1, WHRN, ZNF658,
TECR, CYBA, LOC100291105, DUSP22, ARMC5, VPS36, TMEM259, ZBTB3, TRAF3IP3, HIRIP3, KRTCAP2, IFI27L1, WDR74, DGLUCY, SEC16B, SCART1, LOC100653247, ARID1B, SLC7A5P2, ZFP36, PPFIA4, IGFLR1, CTC1, B3GNT4, HDAC9,
MTA1, NLRP1, MEI1, LOC145783, LINC01311, HSD17B8, EPM2AIP1, TEPSIN, NDUFS7, ARID4A, FCRLB, KIF21B, LOC642846, SNORD27, GTPBP3, IL10RB-DT, SRRM2, H2BC18, USP30-AS1, PRMT2IP, KLF2, UBL7-DT, LOC286437, SH2B2, AMIGO3,
COMMD3-BMI1, TAF1, DMTF1, LIMD1-AS1, ITGB7, UFL1, ANKRD49, SARAF, RAD51-AS1, SNORD28, H1-2, LOC100508782, PLA2G4B, CTU2, TYW1B, TEKT4P2, CDAN1, ZNF263, VAMP1, IL16, MIR106B, MIR4687, LOC100289561, WAS, UTP3,
QPCTL, CCDC88C, TAF6L, NXF1, KCNH4, TRADD, REX1BD, VPS39, DCAF1, ADCK1, CEP85L, U2AF1L4, BTG2, CYP51A1-AS1, MTMR10, PCID2, SLC12A6, KIF22, AP5B1, RPN1, NAA40, VPS51, L3MBTL1, TMEM160, TCF3,
HNRNPUL2, LTBP4, H2AC11, NXT2, BLOC1S5-TXNDC5, LINC01431, PROX2, SND1, ZNF592, EGR2, HCFC1, MIR25, SNORD26, PTK2B, KLHL3, FOXO3, PARN, ATG2B, B2M, XAB2, NOP53, KAT5, MPI, HCG11, RNASEH2C,
SNORD16, RNF122, ZFAND6, NRIP2, ARID3A, ESR2, RBL2, ARHGAP11B, ARHGAP4, KIAA0040, HEXD, RPL28, ZBTB44, CDIP1, EML2-AS1, PRR29, LINC00652, PPARGC1B, ELL, LRRC37A4P, DHX30, LOC100506302, JAG2, ZNF227, RAPGEF6,
ADPGK, RBM38, NLRC5, CREB3L2, CORO1A, PRKCSH, CCR10, CHID1, SNORA9, TENT5C, PLXNC1, SNORD18A, SNHG21, INKA1, MAP3K1, PMS2, SNORA5A, FOXN3-AS1, LINC00921, TAF1C, SNRK, SNX1, ATP8B2, MCM9, ATXN1L,
HOMER3, LOC390937, JMJD7-PLA2G4B, AARS1, ZNF30, H3C4, SNORD30, STT3A, SYTL1, SLC38A5, TMT1A, LENG9, FBXO38, FXYD5, TICRR, PDE4A, SMPD3, CKAP2, AMER1, RBM5-AS1, ZNF41, HLA-DMB, TRAIP, DDX17, SRP14-DT,
ADA, ZFC3H1, TMEM94, CYP2D6, SCARNA15, YJU2, KBTBD8, ZNF211, LENG1, ZNF296, CREBZF, DNAJC3-DT, LOC728743, MYDGF, EEFSEC, MIR636, HNRNPUL2-BSCL2, GNG3, TMEM260, SMG1P3, H3C10, SPPL2B, DNAJC1, FBXO34, LOC100127974,
INSR, TLR9, LOC100289230, ACP4, ERN1, ASB16, ALG8, KLF13, C1orf220, HERPUD1, SLC25A45, BCOR, RABAC1, TBC1D10C, ALG3, SKA1, SRPRB, C11orf71, IL27RA, CPAP, SH2B1, HMG20A, PM20D2, ABHD17A, KMT2E-AS1,
LOC730183, DOT1L, CYP51A1, NLRC3, RPN2, LOC100129104, UBA52, LOC283922, BGLAP, RASA2, TRAPPC5, SH2D3C, ACSF3, PIGM, BMP6, CDK5RAP3, LINC00324, LOC100630923, CDKN1B, ARF6, FLT3LG, DEF6, DDN, MAST3, METTL3,
RASL10B, PAN2, FICD, AKAP8, DCAF4L1, CCDC69, RNF123, USF2, BORCS8-MEF2B, COMMD3, SLC7A6OS, H2AC13, CACTIN-AS1, SLC7A6, LOC100130705, ARAF, SIK3, GLCCI1, MEF2B, PJA2, LOC100288123, TTC21A, ADORA2A, FOXRED1, TTLL3,
SNHG1, HSP90B1, SHPRH, FBXO46, H2AC7, SH3KBP1, RSBN1L, LIME1, LINC-PINT, TNFRSF10A-DT, PDE7A, KANSL1-AS1, RAVER1, MIR4722, MTDH, CD74, MATK, EZH1, BORCS6, TBX6, RPUSD2, CEP152, DYNLT2, EIF2AK3, HERC1,
WDR6, ARHGEF2, LINC01089, EFCAB13, ZNF180, NEK8, LOC100505951, SYNE3, TTC17, TREX1, GNG7, IQCH-AS1, KMT2B, RSRP1, CWF19L2, CNPY3, ETV2, TMC8, H2BC8, PIAS1, SPCS2P4, ULK3, BCL2, PRKRIP1, DUSP28,
GMFG, KDM8, ZNF780B, TMEM183A, SRRM2-AS1, UBE2D2, LOC100129148, AKNA, SUGP2, SRCAP, TRAK1, ZNF767P, GNPTG, ARHGEF9, PLCG2, MNT, C3orf62, ALDH1L2, ASB16-AS1, RYR3, LOC100507071, UNC93B1, ATF6B, CDK2AP2, ZNF791,
MIR641, MBNL3, ST6GAL1, ZNF213-AS1, NDUFAF1, HLA-C, GRN, CUTA, DCPS, LOC100134091, MAP4K1, SLTM, ATP2A3, CIRBP, FOXO4, CSK, ZNF266, REXO1, ALG9, CACTIN, TRANK1, PPP1R3E, GHDC, RHBDF2, CAMKK2,
TGFB1, ARHGAP30, ATXN2L, ERP44, PRDX4, CREBBP, ICE2, DNAJC3, PSTPIP1, FRG1BP, POU2F2, GPATCH8, SRSF6, CYP2U1, TFEB, ZNF181, CLDN15, ZNF865, HLA-G, INTS6-AS1, SPEN, POLR3E, RNMT, SUB1, TLE3,
HOMEZ, UPF3A, GAPDHS, ZNF182, DNAAF1, GPATCH1, HSP90B3P, SNORD14A, INPP4A, MIR1909, FDXACB1, PLAG1, RPS5, ZC3H18, TFAP4, LUC7L, ATG16L2, ZNF17, TAF4B, CIC, RGL4, CD22, AKAP13, RASA4, FZD3,
CNOT1, ADORA2A-AS1, CTCF, RASSF5, WDR24, SACM1L, RASA4B, SNORD88C, ARHGAP45, HMBOX1, IFNAR2, TMEM258, SCARNA12, H2BC11, HELB, SLC38A10, HIP1R, H2BC15, VRK3, ALG13, KIAA0586, HLA-J, PPIP5K1, TEDC2, SWSAP1,
GRIPAP1, DMXL1, INTS6L, TSSK4, CLUHP3, ALG11, NICN1, ZNF706, UBTF, ZDHHC14, LINC01126, ZNF526, ZNF407, POLRMT, MTHFSD, RDH13, SLC4A9, SSR1, MED12, SNORD18C, ZNF335, YPEL3, CDV3, AGPAT5, MAU2,
RUSF1, MATCAP1, KLHDC8B, UTP14C, ZNF414, SEPTIN1, CEP295, PPP6R1, LOC100147773, EDC4, SETD1A, PRDM1, CCM2, FAM117A, TYK2, FAU, H2AC6, SLC10A7, NR6A1, PACS2, TUBGCP5, VMAC, TAFAZZIN, USP7, LINC01004,
SNORD25, H2BC17, YJU2B, ZNF202, ERVK13-1, TMEM161B, SYNGR1, DPAGT1, ALKBH1, TMEM121, RNF113A, NUP210, FAM76B, FMNL1, TTC14, CBX4, LOC100507656, STK10, LOC100131691, HMGN2, CUL4A, YIF1A, FAN1, SPCS1, CHTF18,
H1-10-AS1, PTPN6, ZNF580, RFXANK, CNOT3, CDT1, PCOTH, MFSD11, LYG2, CSRNP1, COL4A3, CRTC1, TRIM38, LOC100130428, MANEA, CHD2, CD37, ARHGEF3, DHRS13, H2BC20P, ZNF550, RAB24, ANTKMT, QTRT1, TRIM72,
USE1, SEC31B, MIR93, ARHGAP17, RASAL1, MSTO2P, OSBPL7, DNAH3, ARID3B, SNORA67, SPIN2B, ZNF575, PTPN7, MAGT1, SWT1, CTDP1, SPSB3, DNAH1, ANKRD11, BUD23, ARHGAP27, PCK2, RBM45, RBM41, SNORD35B,
DHX34, LOC100128164, PDIA6, LNP1, PDIA5, CCDC159, TMEM198B, CROCCP2, SNORD10, APOBR, SESN2, DUS3L, RBBP6, CRY2, C19orf48P, MAN2C1, CRYGS, SUSD6, NPAS1, IQGAP2, SEMA3F-AS1, GANC, MAP3K10, MAN1C1, PTPRG,
RCCD1, DPF2, FBXL22, POTEKP, GTF2A1, LDHAL6A, LSM7, LOC100507373, NEAT1, RBM5, PPP6R2, IZUMO4, CACNA1C, CEP350, LOC100507501, LIG1, APBA3, PRR14, TAS1R3, ARID2, PATL2, CCDC22, RBM26, ATP11B, DENND2C,
ZNF557, BRI3BP, HCG27, EIF4ENIF1, VCPKMT, TSC2, CDC16, PNISR, ANGEL1, PPOX, TNFSF4, RRAGB, ARIH2OS, RBM33, NDUFA3, SFI1, LUC7L2, AQP3, DXO, ZNF235, UCP3, TKTL1, MT-ATP8, USP28, TBL3,
HNRNPA1L2, TFDP1, TMC3, GABPB1-AS1, LOC100129917, RIC1, ANKLE1, RAB37, TLNRD1, ALKBH7, UBE2G1, CCNL1, FANCM, DNAJB9, C17orf100, MIR1281, CKLF-CMTM1, MIR4453HG, RGS19, LEMD3, HAUS7, H4C8, TADA2A, KCTD21-AS1, CBX3P2,
JMJD7, R3HCC1, UBIAD1, ZNF646, HLA-DMA, CCDC117, DLEU1, POM121C, GTPBP1, UBL7, SUV39H1, SCAPER, GATAD2B, ATP5F1D, TM2D3, LOC100132731, MRE11, RPS15A, GANAB, CKLF, NUDCD3, HYLS1, ZNF417, MIDEAS, TBC1D2B,
TMX1, PDPK1, MROH8, OXNAD1, FAM174C, SLC5A2, CSNK1G2, SEMA4D, ZNF519, LOC100506458, ZFP62, SLC43A2, PCDH12, SNORA6, ZNF23, PPIL2, C19orf53, CYP2D7, H2BC21, SCPEP1, LAS1L, RHOQ, ARID1A, ZNF174, WWC3,
CHD4, BMF, SLC35B1, ATP6V1C2, CFAP73, APTR, DENND1B, HECA, COL4A4, TSSK6, CDPF1, TBL1X, PLA2G6, ACSS1, TNFRSF13C, ZNF317, PDIA4, PAXIP1, CNN1, RUFY3, DOK3, SLC2A11, PIAS4, HSPA13, FANCA,
CCDC134, BLCAP, INTS10, TPST2, TOR2A, TECPR1, ESYT1, ZNF527, IER3IP1, GP6, RPS10P7, TMPRSS9, MID1IP1, DNHD1, MIR4639, TMEM179B, DDX59, LOC283588, PDF, PBX2, METTL25B, ZNF619, SP140, LINC01023, ELK3,
CHERP, CPEB4, GEMIN7, EME2, NKTR, ANKHD1, SERP1, UBQLN2, TM9SF2, SIAE, ARSA, MIR4741, PKD1L3, KAT8, TMEM39A, ZNF777, ABHD13, AMPD1, XRN1, NKAPP1, POLR1HASP, ECSIT, AGAP2, LOC100506114, SGSM3,
LOC100505932, G2E3, BUB1B, N4BP1, OLMALINC, PNN, H2AC15, XRCC3, ACO2, ORAI2, DCAF8, EML6, ZNF490, HLA-H, MIR3615, SPEN-AS1, SRPRA, FAM185A, ZNF226, CLDN20, RBM25, METTL4, ANKHD1-EIF4EBP3, LMAN1, PIM2,
ZNF212, CRAMP1, CATSPER2, TRIM52, POLD1, RANBP10, VAMP2, CDC25A, MIR4453, TPD52, RYR1, HLA-DOB, MAP2K7, MYC, LOC100128288, B4GALT3, KLHL15, SESN1, ZNF587, INHBE, LOC100506469, FEM1A, ZNF224, H2BC4, LINC00938,
GAMT, SNAI3, ZBTB11-AS1, PIGH, NNAT, PYCARD-AS1, LOC401320, ZNF709, ATP2A1, SNORA62, CDCA2, ERG28, LPCAT4, KMT2C, CHTF8, SRSF2, EBLN3P, GIPR, FIZ1, HMGN5, ANKMY1, MTHFD1L, AKT2, THAP12, BCLAF3,
EMC10, UBALD2, NDUFA6-DT, USP42, E2F2, NAA80, SEC11C, SIN3A, GCDH, CCDC174, IMP3, TMEM164, NIPA2, ZNF136, DDX49, WDHD1, CLK4, SNORA63, RPS28, JAK3, GRIN2C, DHX38, MLH3, LOC100293704, ZNF628,
RNF166, ZNF507, GPT, ZNF614, PHACTR1, CCDC97, RPL4, CARNS1, PLEKHH3, EAF2, WDR7, EDEM3, SRRM5, ADCY7, ZNF689, KASH5, FCHO1, SLC33A1, ZAN, KCNN3, SELENOK, CLASRP, PKLR, CASP10, CPNE5,
CARD8-AS1, GUSBP11, SNORD58B, IER2, RRAGD, LNPEP, ARMC6, NRGN, NFATC3, PALB2, MEF2D, CFP, SCAMP2, LOC100506276, LINC01530, PMS2P1, ASPHD2, IGSF8, C14orf93, CTAGE7P, KCNN4, NRSN2-AS1, C15orf61, SMCHD1, MDN1,
ARSG, UNKL, KCNAB1, ESPL1, DCAF15, CLK2, WRN, ZNF428, PALD1, TMEM186, ACVR1C, PLD3, LGMN, SLIT1, SLC1A5, BCR, C21orf58, RASA3, RBM4B, TRAPPC8, MBD2, FNDC8, ANKRD10, ARMC2, ZNF383,
PSEN2, ZNF222, EIF3K, TMPO-AS1, MT-ATP6, PHF8, NDUFAF4, HDDC3, CPED1, ABCD4, H4C16, REM2, ZNRD2, PFAS, KLHL26, PTPRG-AS1, RPGRIP1, H2BC6, SNAI3-AS1, AKAP8L, NRF1, HINFP, LOC100507577, MSTO1, ZSCAN25,
MALINC1, PPP5D1P, CASP3, ZZEF1, DRC2, KCP, ZNG1B, FAM193B, LINC00847, SCML1, LRRC24, SNORA5C, ZDBF2, LOC100507557, ACBD4, NRDE2, WDR62, SHISA5, PELP1, LPIN1, ATAD5, SETD1B, CHAF1A, NCAPD3, EVL,
DDX12P, SBF1, HIKESHI, TRPM7, TMEM121B, SULT1A1, SUGP1, FLJ38717, RPL10, MALAT1, H2BC5, MYO1F, EML3, SLC15A2, APOM, LOC100293044, GCSAM, YLPM1, CYTH1, HROB, GLYR1, ACSBG2, DPY19L2P2, SP4, CRELD2,
USP3-AS1, SUN2, ZBTB22, TTI2, ELAC1, MDM4, PSMB10, RASGRP1, ERICH1, ARHGAP33, NMB, LOC100505771, STAC3, LOC100507346, PMS2P2, ATG4A, CERK, UBE3D, KXD1, RGS14, LOC284837, FAM219B, CELSR3, DDX10, PPIP5K2,
ST7-AS2, HVCN1, C19orf44, LRRC37A2, TEX22, KAT2A, TSPAN7, PRX, ATM, COXFA4L2, GLS2, WDR91, TRPT1, OTUD5, VWA7, SLC23A1, EP300, BHLHE41, ZNF76, UBE2H, NDUFV1, LINC01347, THTPA, DBF4, CCDC88B,
SKOR1, RAD9A, ZNF749, LOC100129484, SMG1P5, NUP42, MYLIP, ZCCHC3, PDIK1L, CHD9, POPDC2, MED26, ZBTB25, FEM1B, ZNF852, NEMF, TMX4, ANKRD12, TIMM21, SPDYE3, LINC01003, HDAC6, SSBP2, SPARCL1, ZNF671,
USP36, POLA2, DCAKD, MAPKAPK5-AS1, RBM26-AS1, TBC1D25, TOP6BL, POLR3D, BFSP2, ZNF688, SNORA7A, POM121, SIGLEC10, AMHR2, LASP1NB, ITFG2, UXT-AS1, TOP3B, MZF1, IQCB1, ZNF48, LOC100288637, RPL18, LINC00999, ZNF70,
DNAI7, ST7-OT3, UXT, PKD1P1, NUF2, RHOT2, GABPB1-IT1, WHAMM, LZTFL1, LOC100287497, CEP128, NOMO2, LOC644794, CLPP, TEC, PMF1-BGLAP, FAR1, PSMB8-AS1, ELP3, SUMF2, TIMM17B, TAB1, SCARNA27, UBE3A, PRSS53,
LYL1, OSTC, PHYKPL, TRMT112, FCSK, SAMD1, NADSYN1, RAB36, RBFA, THSD1P1, GGA3, COQ8A, RPS6KB2, E2F7, LOC100379224, ZFTA, FBXW8, MAPK1IP1L, RPL23A, SLC16A14, SUPT5H, PIF1, LOC155060, RAB40C, SPOCK2,
RNPC3, AVEN, ZNF324, TES, TMEM218, ZMYM3, HCN3, PYCARD, RUBCN, ZNF81, ISCU, MIA3, GRAMD4, CEP57, ZNF524, SNORA48, TAP2, HLA-B, LOC100133315, HLA-A, LOC100289580, H4C5, LTN1, FBXO41, CTDSP2,
EBLN2, INSIG1, MAP3K15, KMT5A, MST1, CISH, ZNF24, STAG3L2, LRTM3, ACAP1, SSH2, MIR611, GCNA, ZNF800, KDM4B, ANP32A-IT1, LIG3, HDHD2, MED13L, UBALD1, ALG10, ST7-AS1, CEP83, MIR3934, SP2,
CEP120, GEMIN8, PSMB9, LYSMD3, CD160, INAFM2, EPM2A, IRF3, ADAT2, KLHDC2, KLHL28, LOC100131564, ZNF551, C18ORF21, NPTXR, NDUFA11, LOC732360, ING3, RPRD2, ATOSA, DEPTOR, SSPN, SNORD19B, NEK9, MIR939,
BMS1P4, HDAC7, PILRA, EML4, CCDC163, VDR, SRP54-AS1, TDG, FBL, BAZ2A, DALRD3, SNORD58A, SLC39A3, LOC100289097, RBAK-RBAKDN, BORA, HLA-E, MED16, CYP27B1, TTN, USO1, ALG5, PTCH1, KLHL36, PUDP,
SDHAF1, TIMM44, HOMER2, CYP2R1, CAMK2B, STING1, MIR4517, LOC100131373, EDC3, MRPS14, SMDT1, ZNF776, DENND4B, ZNF175, GPATCH2L, BTN3A1, ZNF548, INTS4, INAFM1, TNFRSF14, BRD7, GSDMB, KAT6B, VPS13C, ZBTB33,
CBFB, MRPL54, ZNF333, LAMB2P1, PGAP2, MARF1, SEC62, LCMT2, CLASP2, LINC01134, ATRX, MSN, ZBTB32, CPSF7, PMF1, NDUFA7, SEMA3F, ST6GALNAC4, N4BP2L1, AMY2B, BET1, PINX1, SNORA51, WDR27, ITFG1,
LMF1, OXR1, SNORD59B, ERCC5, TUT4, DGKA, RFWD3, TMEM223, KIF15, LOC145837, LOC100288846, PRCP, LINC01560, NHERF1, SNORD19, CDK17, GUSBP4, KDM3A, TBC1D7, CHEK1, PPP3CA-DT, ARHGEF6, ZKSCAN8, SNHG10, ANKRD46,
EYS, MAP3K4, GHRL, PEX16, SNX32, GHRLOS, ODAD1, PET100, MAP3K5, PILRB, TXNDC16, PI4KA, SCAMP5, MKNK2, ACTMAP, PPM1A, MIR570HG, GLG1, SLC6A9, CHKB, R3HDM4, RNGTT, TMC6, GGN, CIRBP-AS1,
MRPL34, ANKRD19P, CCNK, E4F1, GARIN5A, NR2C1, MIR4793, DDX54, ST7, ITGAL, DPH1, SYNRG, TMEM147, GGH, NAA60, ZCCHC8, BRPF1, AFG3L1P, ELAPOR2, PSME2, PLXNB1, LOC100289092, ADM2, KTN1-AS1, MIR4690,
APRT, PHIP, MRPL4, CLK3, TEDC1, ATP11C, SNORA4, DUSP2, ACAD8, TMEM168, ZNF808, SLC9B2, HIC2, POLM, CFAP68, TIFA, RBM15B, DUSP5, RPS25, KANSL1, NISCH, TMEM238, ISG20, KLHL31, PLEKHG1,
PTGR3, LAPTM5, ALKBH5, POLG, SEPTIN6, ATP7B, CHEK2, ZNHIT2, CRADD, SNHG5, POLR2J2, SNORD95, PCNX3, THUMPD1, ITGAX

Gene set: KARPAS-620
cell line derived from haematopoietic_and_lymphoid_tissue (Cancer Cell Line Encyclopedia)
